Organism: Homo sapiens
Source: Enrichr library Rummagene transcription factors
Set type: gene sets mined from supplementary tables of open-access papers
Resource: https://rummagene.com/

Genes (419):
TRIM25 P2RY6 SLC51B DDX3X IL18BP EIF3L MICB CD274 GALNT2 PSMB10 AMPH TMEM51 SIRPA PYHIN1 NCF1B APOBEC3G SLC15A3 IFITM1 DTX3L PTPRH IFITM3 LGALS3BP IL1R1 CEACAM7 DHRS2
PABPC4 GBP3 MCL1 LAP3 WARS1 ANKRD22 B4GALT5 LDLR ARG2 NLRC5 CDKN1A HDAC5 IFI44 CDK17 PFKFB3 PUS1 AQP9 BAG1 IFNGR1 PPM1K ATP10A SAT1 TAGAP XAF1 PSMF1
NCF1C MLKL SOCS1 RPL22 NAMPT MAB21L2 USP18 RNF213 IL6ST GCA RNF19B SUN2 TGM2 LPCAT1 RBM25 PSG8 ADPRS LMO2 GBP2 RP2 GBA1 FFAR2 CXCL10 G6PC1 TRIM69
PML MYD88 S100A8 CEACAM5 VMP1 TXNIP SLFN12L ABCA9 MS4A4A APOL1 PSG3 CCL19 CD74 ULK4 HPSE PI4K2B ALDH1A1 AHNAK2 DCP1A NT5C3A GCH1 MX2 ZCCHC2 LY6E HSH2D
ADGRE1 PIM3 SCARB2 RIPK2 FLT1 UNC93B1 RNF24 ADAMDEC1 PDK1 ABTB2 TMEM106A MAP3K14 PLAUR CPT1A GZMH USP41P RASGRP3 OPTN DENND5A SAA1 FST STARD5 ARHGEF3 CRP IFIT1B
PARP12 THEMIS2 TNFRSF10D CCNA1 CDK18 IFI27 OASL LGALS9C EHD4 PSG7 LGALS9B WHAMM NID2 CCDC92 STEAP4 CFB SNN NDC80 PNRC1 MOV10 DYNLT1 TLK2 APOL4 GBP1 PMAIP1
SCO2 ZC3HAV1 JADE2 GSDMD LGALS9 BCL2L14 TAPBPL CLEC4D CTSL GPATCH11 TNFRSF10B PSG1 SPATS2L TNFRSF10C ZNFX1 SSBP3 TMEM255A FAM241A ODC1 ST3GAL4 SQLE CEACAM1 ENDOD1 TAP2 SAMD9L
LAMP3 CES1P1 SERPINB9 CES1 CASP4 BTC IDO1 ACSL1 MUC16 BLVRA LMO7 IFI27L1 SOCS2 PSMB9 IFI35 BST2 KIAA0040 YLPM1 MICA CMPK2 LRG1 MVB12B CRY1 UBA7 RAB27A
LIPA MASTL SLC25A28 VAMP5 ERLIN1 MNDA TRIM14 MSR1 PNPT1 TRIM34 LGALS3 BAZ1A MOB3C CX3CL1 GDF15 CHMP5 CASP5 GTPBP1 PSMB8 RGS1 CYP1B1 MAP3K5 SAMD4A LCN2 TNFAIP6
TNFAIP3 FZD5 MS4A4E IFIT2 TRIM21 NDUFA9 APOBEC3H DUSP5 THBD OAS2 NEURL3 RASGEF1B PCGF5 PRKD2 FNDC3B UPP2 GLIPR2 GTPBP2 CSF1 HK2 APOL6 BLZF1 CASP8 CLEC4E SLC1A1
CMTR1 CCND3 TNFRSF10A MTHFD2L PHF11 ADAR APOBEC3B GLRX NCF1 BCL2L13 ATP10D CD69 PLA1A PLEKHA4 SERPINE1 RASSF4 SERPING1 MYOF TLR3 C1R ISG15 PARP10 ZBP1 IFIT1 OGFR
RETREG1 CASP7 RNF114 PSME2 DEPP1 IFIT3 TRIM38 STAP1 TIMP1 FNDC4 IFI44L PARP14 ISG20 GEM DDIT4 TREX1 SOCS3 CD163 RNASE4 IL15 TDRD7 CCL2 EXT1 RTP4 MT2A
IL22RA1 ANXA2R GZMB CYTH1 SPTLC2 GJA4 CCL5 FBXO6 PSG4 AKT3 SCIN CFLAR MDK SEMA3B IMPA2 MCOLN2 FKBP5 RIMKLB TMEM140 PSG6 IL1RN MARCKS CTSS LGMN CXCL9
AIM2 NUB1 CD9 PADI2 HERC6 IL17RB B2M CCL8 APOL2 UBE2L6 OAS1 NCOA7 CXCL11 DHX58 EPSTI1 TRIM56 GBP5 SAA2 IFITM2 ANGPTL1 SLFN5 HAPLN3 PXK PARP9 MT1X
NUP50 ANKFY1 DEFB1 NAPA ADM SLC16A1 NRN1 TRANK1 TYMP CASP1 NOD2 RTCB GPX2 IGFBP2 TAP1 IL15RA PSG9 VEGFC RSAD2 SECTM1 BCL3 TF BUB1 HEG1 TRIM31
CACNA1I JAK2 IFI30 OAS3 PLIN2 TLR7 CCR1 MX1 APOBEC3F CTSV IFI27L2 FUT4 ALYREF PDGFRL HELZ2 CD38 TMEM268 SPSB1 SAMHD1 DDX60 SAV1 TOR1B IFIH1 GMPR ENPP1
NMI CD80 SLC25A30 CNP C1QL1 CEACAM6 PTMA RET ABLIM3 TNFSF10 SLFN12 NOS2 TNFSF13B IFNLR1 APOBEC3D GAK APOL3 C1S N4BP1

Gene set: PMC9041830-ppat.1010464.s009.xlsx-MAGeCK MLE output-STAT1-KO-Gene STAT1
Study: PMC9041830
